# Neurodevelopmental Disorder with Spastic Quadriplegia and Brain Abnormalities with or without Seizures

Organism: Homo sapiens
Source: Rat Genome Database disease ontology annotations
Evidence codes: IAGP association of genotype and phenotype

Genes annotated directly (1):
- WDR45B (WD repeat domain 45B): IAGP from ClinVar; IAGP from OMIM; IAGP from ClinVar PMID:25741868

Identifier: DOID:9009173
Synonyms: Elhattab-Alkuraya syndrome; NEDSBAS; WDR45B-related condition
Parent terms: is a spastic quadriplegic cerebral palsy; is a Neurodevelopmental Disorders
